Organism: Rattus norvegicus
Source: Gene Ontology annotations
Aspect: biological process
Evidence codes: IDA direct assay

Genes annotated directly (1):
- Renbp (renin binding protein): involved in, IDA PMID:11726282

GO term: N-acetylmannosamine metabolic process
The chemical reactions and pathways involving N-acetylmannosamine, the acetylated derivative of mannosamine, 2-amino-2-deoxymannose.
Identifier: GO:0006051
Synonyms: N-acetylmannosamine metabolism
Parent terms: is a amino sugar metabolic process
